Organism: Mus musculus
Source: Rat Genome Database disease ontology annotations
Evidence codes: IAGP association of genotype and phenotype; IEP expression pattern; IMP mutant phenotype; ISO sequence orthology

Genes annotated directly (64):
- Acvrl1 (activin A receptor, type II-like 1): ISO from ClinVar PMID:12700602
- Adgrv1 (adhesion G protein-coupled receptor V1): ISO from ClinVar PMID:25741868
- Afg3l2 (AFG3-like AAA ATPase 2): ISO from ClinVar PMID:20725928
- Alpl (alkaline phosphatase, liver/bone/kidney): ISO from ClinVar PMID:25741868; ISO from CTD PMID:26773408
- Ankrd11 (ankyrin repeat domain 11): ISO from CTD PMID:17986521
- Antxr2 (anthrax toxin receptor 2): ISO from ClinVar PMID:12973667
- Atp7a (ATPase, copper transporting, alpha polypeptide): ISO from ClinVar PMID:18414213
- Cacna1a (calcium channel, voltage-dependent, P/Q type, alpha 1A subunit): ISO from ClinVar PMID:11439943
- Cebpa (CCAAT/enhancer binding protein alpha): IEP PMID:21982926
- Cftr (CF transmembrane conductance regulator): IAGP PMID:20570219; ISO from ClinVar PMID:11168024
- Col1a1 (collagen, type I, alpha 1): ISO from ClinVar PMID:16199547
- Col1a2 (collagen, type I, alpha 2): ISO from ClinVar PMID:17078022
- Col4a1 (collagen, type IV, alpha 1): ISO from ClinVar PMID:25741868
- Ctc1 (CTS telomere maintenance complex component 1): ISO from CTD PMID:22267198
- Cyp27a1 (cytochrome P450, family 27, subfamily a, polypeptide 1): ISO from CTD PMID:24381012
- Cyp27b1 (cytochrome P450, family 27, subfamily b, polypeptide 1): ISO from ClinVar PMID:25741868
- Cyp2r1 (cytochrome P450, family 2, subfamily r, polypeptide 1): ISO from CTD PMID:24381012
- Ddc (dopa decarboxylase): ISO from ClinVar PMID:25001633
- Dhcr7 (7-dehydrocholesterol reductase): ISO from CTD PMID:24381012
- Dkk1 (dickkopf WNT signaling pathway inhibitor 1): IMP PMID:21773994; ISO PMID:21567076
- Dlg4 (discs large MAGUK scaffold protein 4): ISO from ClinVar PMID:25741868
- Dnah1 (dynein, axonemal, heavy chain 1): ISO from ClinVar PMID:25741868
- Eng (endoglin): ISO from ClinVar PMID:17576681
- Esr1 (estrogen receptor 1 (alpha)): ISO from CTD PMID:18505767
- Fbn2 (fibrillin 2): ISO from ClinVar PMID:17576681
- Galns (galactosamine (N-acetyl)-6-sulfatase): ISO from ClinVar PMID:15235041
- Gc (vitamin D binding protein): ISO from CTD PMID:24381012
- Gnas (GNAS complex locus): ISO PMID:2122458
- Grin1 (glutamate receptor, ionotropic, NMDA1 (zeta 1)): ISO from ClinVar PMID:25741868
- Igf1 (insulin-like growth factor 1): ISO from CTD PMID:11014614 | treatment, ISO PMID:21567076; ISO PMID:8619365
- Igf1r (insulin-like growth factor I receptor): treatment, ISO PMID:21567076
- Igfbp3 (insulin-like growth factor binding protein 3): treatment, ISO PMID:8619365
- Ikbkg (inhibitor of kappaB kinase gamma): ISO from ClinVar PMID:25741868
- Il7 (interleukin 7): IMP PMID:18992278
- Kcnma1 (potassium large conductance calcium-activated channel, subfamily M, alpha member 1): ISO from CTD PMID:21695131
- Lrp2 (low density lipoprotein receptor-related protein 2): ISO from CTD PMID:10052453
- Lrp5 (low density lipoprotein receptor-related protein 5): treatment, IMP PMID:26554834
- Magel2 (MAGE family member L2): ISO from ClinVar PMID:25473036
- Map2k1 (mitogen-activated protein kinase kinase 1): ISO from ClinVar PMID:25741868
- Mmp2 (matrix metallopeptidase 2): ISO from CTD PMID:17440987
- Nbas (neuroblastoma amplified sequence): ISO from ClinVar PMID:25741868
- Nf1 (neurofibromin 1): ISO from ClinVar PMID:11292340
- Nsd1 (nuclear receptor-binding SET-domain protein 1): ISO from ClinVar PMID:12464997
- Pex6 (peroxisomal biogenesis factor 6): ISO from ClinVar PMID:15542397
- Phospho1 (phosphatase, orphan 1): ISO from CTD PMID:26773408
- Pls3 (plastin 3 (T-isoform)): ISO from ClinVar PMID:25741868
- Pold1 (polymerase (DNA directed), delta 1, catalytic subunit): ISO from ClinVar PMID:25741868
- Ptpn11 (protein tyrosine phosphatase, non-receptor type 11): ISO from ClinVar PMID:11704759
- Pura (purine rich element binding protein A): ISO from ClinVar PMID:25741868
- Pus7 (pseudouridylate synthase 7): ISO from ClinVar PMID:25741868
- Pycr1 (pyrroline-5-carboxylate reductase 1): ISO from ClinVar PMID:19648921
- Serpinf1 (serine (or cysteine) peptidase inhibitor, clade F, member 1): ISO from ClinVar PMID:21353196
- Slc12a2 (solute carrier family 12, member 2): ISO from ClinVar PMID:25741868
- Slc20a1 (solute carrier family 20, member 1): ISO from CTD PMID:26773408
- Slc20a2 (solute carrier family 20, member 2): ISO from ClinVar PMID:16199547
- Slc25a46 (solute carrier family 25, member 46): ISO from ClinVar PMID:25741868
- Slc35a2 (solute carrier family 35 (UDP-galactose transporter), member A2): ISO from ClinVar PMID:25741868
- Slc4a1 (solute carrier family 4 (anion exchanger), member 1): ISO from ClinVar PMID:11934690
- Spop (speckle-type BTB/POZ protein): ISO from ClinVar PMID:25741868
- Surf1 (surfeit gene 1): ISO from ClinVar PMID:28492532
- Trpm4 (transient receptor potential cation channel, subfamily M, member 4): ISO from ClinVar PMID:21887725
- Ugp2 (UDP-glucose pyrophosphorylase 2): ISO from ClinVar PMID:25741868
- Vdr (vitamin D (1,25-dihydroxyvitamin D3) receptor): ISO from ClinVar PMID:11564167
- Ypel3 (yippee like 3): ISO from ClinVar PMID:25741868

Genes annotated directly: ISO from ClinVar (4):
Otud4, Acan, Smarce1, Atp1a3

Further genes annotated to more specific terms (186):
Rsu1, Pth1r, Copb2, Mmp14, Gnptab, Ercc6, Rigi, Tnfrsf11a, Gsn, Ctsk, Kl, Kif22, Irs1, Hif1a, Ly6a, Pomc, Golm1, Cxcr4, Zdhhc13, Cyp24a1, Spp1, Sod2, Gpc6, Ctnnb1, Sirt1,
Igf2, Runx2, Sparc, Phex, Tuba1b, Satb2, Pthlh, Nfatc1, Mgat2, Vcl, Oxct1, Atp4b, Actg1, Wdr72, Fam20c, Bmp15, Abcb11, Tnfrsf11b, Psma2, Ar, Gpx1, Prdx3, Chd5, Ager, Nrip1,
Fbn1, Stx3, Mir152, Ercc1, Abcc8, Mir2861, Bmp2, Pigf, Calcr, Mill1, Pnp2, Il1a, Src, Eno1, Kif5b, Pgls, Gh, Ciita, Pth, Il1b, Pkd1, Mgll, Wnt1, Ltf, Enpp1,
Pcna, Rab7b, Atm, Slc34a1, Daam2, Srd5a3, Abl1, Tpm4, Gapdh, Gsr, Hfe, Mcoln1, Mcm8, Sorbs1, U2af1, Slc34a3, Arx, Wdr1, Foxg1, Terc, Tuba1c, Ptk2b, Il1rn, Myo1e, Tgfb1,
Cyp17a1, Tnfrsf1b, Slc5a2, Plek, Gatm, Ctns, Bax, Pdlim4, Ofd1, Gorab, Bcl2, Atic, Clec11a, P4hb, Atp6v0a4, Myo5b, Ccn6, Esr2, Nog, Il6, Ifih1, Mettl3, Irs2, Ryr1, Tnf,
Fgf23, Casr, Tln1, Chpt1, Tnfsf11, Cap1, Cct2, Asxl3, Irak3, Psma5, Gstp1, Gpd2, Lig4, Ptger4, Dspp, Esrra, Mepe, Mcm9, Neu1, Lepr, Bmp4, Scn2a, Fgb, Ghr, Gnasas1,
Mapk14, Bglap, Anxa2, Slc6a14, Scn9a, Cat, Ifngr1, Mmp9, Ghsr, Stx16, Myc, Ace, Nherf1, Pkm, Acp5, Il6ra, Fga, Gnptg, Dmp1, Ca2, Ren1, Fdps, Fah, Adcy5, Tinf2,
Arvcf, Ocrl, Idh2, Tpi1, Clcn5, Mtnr1a, Cdc42, Park7, Id4, Lep, Cyp19a1

Disease: Metabolic Bone Diseases
Diseases that affect the METABOLIC PROCESSES of BONE TISSUE.
Identifier: DOID:9002278
Synonyms: Metabolic Bone Disease; osteopenia; osteopenias
Parent terms: is a disease of metabolism; is a bone disease
Child terms with annotated genes: Revesz syndrome (1); congenital disorder of glycosylation type IIa (1); progressive osseous heteroplasia (6); rickets (29); osteoporosis (166); glycoproteinosis (9); pseudohypoparathyroidism (6); ONYCHODYSTROPHY, OSTEODYSTROPHY, IMPAIRED INTELLECTUAL DEVELOPMENT, AND SEIZURES SYNDROME (1)
